# M.vlpaap

Organism: Caenorhabditis elegans
Source: WormBase anatomy annotations

post-embryonic cell of pedigree M.vlpaap

Genes expressed here (2):
- scc-1 (Sister chromatid cohesion protein 1): WBPaper00005937
- sem-2 (Transcription factor sem-2): WBPaper00038130

Identifier: WBbt:0007188
Parent terms: is a post-embryonic cell
